Organism: Homo sapiens
Source: miEAA, GO Annotations indirect mature

microRNAs (207):
hsa-miR-5693 hsa-miR-508-5p hsa-miR-142-5p hsa-miR-26a-5p hsa-miR-6888-5p hsa-miR-4793-3p hsa-miR-4725-5p hsa-miR-106b-5p hsa-miR-6771-5p hsa-miR-1245a hsa-miR-6864-3p hsa-miR-5189-5p hsa-miR-1207-5p hsa-miR-6744-3p hsa-miR-3913-5p hsa-miR-23b-3p hsa-miR-6878-3p hsa-miR-7107-5p hsa-miR-488-3p hsa-miR-4768-3p hsa-miR-6134 hsa-miR-4763-3p hsa-miR-1234-3p hsa-miR-4722-5p hsa-miR-6746-5p
hsa-let-7b-5p hsa-miR-3689c hsa-let-7a-5p hsa-let-7g-5p hsa-miR-4796-3p hsa-miR-6788-5p hsa-miR-198 hsa-miR-4673 hsa-miR-7150 hsa-miR-505-3p hsa-miR-23c hsa-miR-514a-5p hsa-miR-4421 hsa-miR-570-3p hsa-miR-6893-5p hsa-miR-4757-5p hsa-miR-26b-5p hsa-miR-6850-3p hsa-miR-616-5p hsa-miR-93-5p hsa-miR-4698 hsa-miR-3922-3p hsa-miR-766-3p hsa-miR-769-3p hsa-miR-8069
hsa-miR-6089 hsa-miR-3912-5p hsa-miR-7977 hsa-miR-3689b-3p hsa-miR-6849-3p hsa-miR-199a-3p hsa-miR-576-3p hsa-miR-4649-5p hsa-miR-383-3p hsa-miR-23a-3p hsa-miR-665 hsa-miR-638 hsa-miR-6832-3p hsa-miR-526b-5p hsa-miR-32-5p hsa-miR-4736 hsa-miR-4654 hsa-miR-8079 hsa-miR-519d-3p hsa-miR-373-5p hsa-miR-504-5p hsa-miR-1468-3p hsa-miR-450a-1-3p hsa-miR-516b-3p hsa-miR-5571-5p
hsa-miR-371b-5p hsa-miR-516a-3p hsa-miR-136-5p hsa-miR-30c-1-3p hsa-miR-338-3p hsa-miR-335-5p hsa-miR-548m hsa-miR-939-3p hsa-miR-3138 hsa-miR-4456 hsa-miR-4458 hsa-miR-1180-3p hsa-miR-767-5p hsa-miR-10b-5p hsa-miR-122b-3p hsa-miR-1273h-5p hsa-miR-526b-3p hsa-miR-3176 hsa-miR-3689a-3p hsa-miR-92b-3p hsa-miR-183-5p hsa-miR-1288-5p hsa-miR-6513-5p hsa-miR-3122 hsa-miR-5087
hsa-miR-5590-3p hsa-miR-515-5p hsa-miR-6720-5p hsa-miR-450b-3p hsa-miR-3143 hsa-miR-940 hsa-miR-371a-5p hsa-miR-122-5p hsa-miR-887-5p hsa-miR-122-3p hsa-miR-98-5p hsa-miR-21-3p hsa-miR-3662 hsa-miR-30b-3p hsa-miR-6729-5p hsa-miR-664b-3p hsa-miR-8068 hsa-miR-4683 hsa-miR-4713-3p hsa-miR-4648 hsa-miR-5586-5p hsa-miR-7703 hsa-miR-6780a-5p hsa-miR-92a-3p hsa-miR-4645-5p
hsa-miR-372-5p hsa-miR-519e-5p hsa-miR-500a-5p hsa-miR-7162-5p hsa-miR-4475 hsa-miR-612 hsa-miR-2115-5p hsa-miR-3613-3p hsa-miR-548at-5p hsa-miR-132-3p hsa-miR-20a-5p hsa-miR-4769-5p hsa-miR-5692a hsa-miR-6735-3p hsa-let-7f-5p hsa-miR-5681a hsa-miR-186-3p hsa-miR-5699-3p hsa-miR-4530 hsa-miR-224-3p hsa-miR-20b-5p hsa-miR-3913-3p hsa-miR-106a-5p hsa-miR-587 hsa-miR-6721-5p
hsa-miR-3121-3p hsa-miR-3620-3p hsa-miR-6808-5p hsa-miR-3609 hsa-miR-4650-5p hsa-miR-30c-2-3p hsa-miR-15b-5p hsa-miR-130a-5p hsa-miR-3130-3p hsa-miR-548ah-5p hsa-let-7d-5p hsa-miR-6779-5p hsa-miR-6885-3p hsa-miR-578 hsa-miR-1292-3p hsa-let-7c-5p hsa-miR-3977 hsa-miR-4524a-3p hsa-miR-654-5p hsa-miR-202-3p hsa-miR-10a-5p hsa-miR-7160-5p hsa-miR-579-3p hsa-miR-4500 hsa-miR-1285-3p
hsa-miR-4649-3p hsa-miR-6730-5p hsa-miR-4486 hsa-miR-4478 hsa-miR-148a-5p hsa-miR-339-5p hsa-miR-493-5p hsa-miR-541-3p hsa-miR-34a-5p hsa-miR-4470 hsa-miR-6860 hsa-miR-3190-5p hsa-miR-3187-5p hsa-miR-3929 hsa-miR-196a-3p hsa-let-7e-5p hsa-miR-17-5p hsa-miR-455-3p hsa-miR-3672 hsa-miR-1827 hsa-let-7i-5p hsa-miR-489-3p hsa-miR-10a-3p hsa-miR-4635 hsa-miR-5584-3p
hsa-miR-5696 hsa-miR-561-3p hsa-miR-4252 hsa-miR-661 hsa-miR-6512-3p hsa-miR-7845-5p hsa-miR-640

microRNA set: L-fucose catabolic process (GO:0042355)
